# CTD-2033A16.3

Organism: Homo sapiens
Source: miEAA, NPInter mature

microRNAs (2):
hsa-miR-501-3p hsa-miR-502-5p
